Organism: Drosophila melanogaster
Source: Alliance of Genome Resources disease annotations
Evidence codes: IEA electronic annotation

Associated genes (1):
- Zasp52 (Z band alternatively spliced PDZ-motif protein 52): implicated, CEC (M{UAS-GFP-Zasp52.PR}unspecified) PMID:31746737 | implicated via orthology, IEA based on LDB3 (Hsa)

Disease: myofibrillar myopathy 4
A myofibrillar myopathy that has material basis in heterozygous mutation in the ZASP gene on chromosome 10.
Identifier: DOID:0080095
Synonyms: MARKESBERY-GRIGGS DISTAL MYOPATHY; MFM4; zaspopathy
Parent terms: is a autosomal dominant disease; is a myofibrillar myopathy
